Gene set: GOMF_CELL_ADHESION_RECEPTOR_ACTIVITY
Species: Mus musculus
Database: MSigDB 2026.2.Mm, GO molecular function
Description: cell adhesion receptor activity
Exact source: GO:0004895

Members (14):
- Cd209a (CD209a antigen)
- Itgal (integrin alpha L)
- Itgad (integrin, alpha D)
- Itgax (integrin alpha X)
- Itga2b (integrin alpha 2b)
- Itgb2l (integrin beta 2-like)
- Itgam (integrin alpha M)
- Itgb3 (integrin beta 3)
- Cd209b (CD209b antigen)
- Itgb2 (integrin beta 2)
- Cd209d (CD209d antigen)
- Cd209e (CD209e antigen)
- Itgb1 (integrin beta 1 (fibronectin receptor beta))
- Cd209c (CD209c antigen)
